Organism: Homo sapiens
Source: ChEA3 tissue library, muscle
Content: genes co-expressed with the factor in samples of this tissue

Co-expressed genes (300):
UBXN8, TSTD3P, UCHL3, SRP54-AS1, RP11-756A22.7, CHMP4A, NKAPP1, AP003419.11, ERVK3-1, NUPR2, GOLGA8M, LINC03124, RP11-1223D19.1, PRPF18, RPS21P4, PTCHD3P1, RP11-113D6.10, SYNJ2BP-COX16, RP11-295P9.13, MRPL36, RPL23AP87, KIZ, DNAAF4, ATE1OSP, PKD1L3,
MIPEPP3, SCAMP1, CTD-2313N18.7, SRD5A2, MISFA, RP11-464D20.2, ULK4P2, SUGT1P3, RPL23AP1, RP4-614O4.11, AC010547.9, CD99P1, CEP164P1, RP11-382B18.5, RP11-145E5.5, IFITM4P, PIGBOS1, DEFB109D, DEFB109B, ANTXRL, ZNF57, CTD-2547E10.6, AC144568.4, RP11-495P10.10, REP15,
MGAM2, GS1-259H13.13, ACMSD, AC093642.5, PPP1R2, RP11-73B2.6, RP11-403I13.4, RP11-50E11.2, RP5-937E21.8, ANKRD62P1, C3orf85, DEFB131A, RP11-343C2.9, FAM25BP, CYP4F2, UOX, ZNF404, SMURF2P1, RP11-55J15.2, CWC15, XX-FW81066F1.2, GLUD1P6, HSFY2, CEACAM20, PDZK1P1,
IGHE, RP11-262H14.11, LMAN1L, RP11-353N4.5, SERGEF, TMED6, REG3A, ESRRAP2, NME2P1, CPLX3, PPP1R2P1, AC009120.3, C1QTNF9B, DUXAP8, PSPC1P1, GIMD1, MUC22, GS1-600G8.4, RP11-343C2.7, EEF1DP2, SIGLEC22P, AC005779.2, AC025263.3, TMEM247, YTHDF3,
RP11-369J21.13, TEX12, MRPL35P3, PFN1P4, C11orf97, PFN1P3, RNASE2, RP11-1223D19.2, CASP8AP2, RP11-15B24.3, RP11-108M9.5, CTD-2285G11.1, CCDC196, RP11-213G2.1, OR7E101P, SPTLC1P1, FAM91A3P, RNY4P13, AC004381.8, CALHM6, OR8T1P, RP11-204M4.2, ACSM4, TDH, SNX18P26,
RPSAP41, BP-2171C21.2, MICE, FAM187B2P, MS4A15, ANTXRLP1, RNASE4, FAM25A, RP11-433C9.3, CYP4A26P, CLEC20A, RP11-586K12.13, VPS11, RP3-465N24.5, SAA2-SAA4, SULT1A3, RP11-77K12.5, RP11-402G3.5, RNASE7, SMIM2, WHR1B, RP11-119D9.4, ENPP7P3, SFTA2, AL365273.1,
ATXN3L, PSMA2P3, RP11-131M6.1, RP11-727A23.1, PLGLB2, NBPF5P, ENPP7P4, PARP4P3, MT1X, PGBD4P3, LINC00674, RP11-322N21.2, RP11-508N22.9, RP11-266K4.1, RXYLT1, OR5H5P, RP11-43F13.1, RNF186, RP11-697N18.3, UGT2B7, IMPA1P1, RP11-248C1.3, RP11-795F19.5, RP11-1221G12.2, AC108938.5,
CELF6, CTC-479C5.6, CCDC175, GPAA1P2, RP11-505K9.4, RP11-96L14.7, RP11-81A22.5, XXBAC-BPG32J3.20, GJA9, HSD3B1, RP11-475I24.9, TMEM61, C16orf46, ZFP92, TRIM26BP, GRAMD4P2, RP11-848G14.2, RP11-27I1.4, AC092835.2, UBE2Q2P6, FCGR1A, AC007228.8, OR2C3, AGAP10P, AC090958.5,
PPP1R2P2, GJB4, RP11-17M15.2, TCL1B, RP11-322E11.6, RP11-141C7.5, RNF2P1, MOSMO, OR5BK1P, AC243587.1, HMGN2P5, PAIP2, SMIM26, RP11-84A14.6, OR4N2, PPP1R2P6, RP11-403I13.9, AC003958.1, KRT41P, UBE2Q2P16, POLR1H, OOSP1, PGA4, RP11-206L10.8, HLA-DRB6,
SIGLEC6, TP53TG3D, OR4A40P, AC000095.12, AC007389.1, RP11-746M1.8, CYP2G1P, H3P4, RAB40AL, CHST4, KCNE2, RP4-777O23.3, CTD-2666L21.1, NOL12, RP11-192N10.2, PRIM2, RP11-407P15.1, TEX21P, BBOF1, ABCB1, CSPG4P5, SPDYE18, RP11-69H7.2, KRTAP5-2, RP11-106M3.2,
RP11-335G20.7, PRSS2, RP11-23J9.7, OR5BT1P, ANKRD20A17P, RP11-104G3.2, WEE2, PPP1R2B, HCG27, AC129778.2, GPN1, ZNF337, LA16C-306E5.2, RP11-294C11.9, MKRN3, PRSS51, ANG, TM4SF19, ZNF969P, CDIPTOSP, LMO7DN, RP11-440I14.4, RP11-844P9.2, RP11-885B4.2, RP1-283E3.4,
NR2E3, RP11-403P17.5, LINC00431, ALPP, CR848007.2, RP11-346J10.2, OR6E1P, PTMAP4, TPTE2P3, HCG22, SNUPN, RP11-686G8.1, ACR, AC131097.4, AC018804.6, AGAP13P, RP11-401E5.2, AC016582.2, CSPG4P3Y, TRDC, RP11-702H23.2, RAB44, GLUD1P3, AC005255.5, RP11-236F9.2

Transcription factor: ZNF23 (zinc finger protein 23)
